Transcription factor: GLIS1 (GLIS family zinc finger 1)
Species: Homo sapiens
Database: ChEA3 tissue library, other lower GI
Content: genes co-expressed with the factor in samples of this tissue

Co-expressed genes (300):
ADRA1D BDKRB2 VAX2 PPM1AP1 GS1-184P14.2 RP11-100G15.7 PCDHGA7 PLBD2 RNF182 SERINC4 FBXL7 HCN2 MASP1 PRKCA KDELR3 PCDHGA12 S1PR3 EHD3 ANTXR1 PCDHGA11 LOXL2 RP5-878I13.2 PEAR1 ALDH1L2 PCDHGB7
AC004057.1 LPAR1 KIF26B SYPL2 SPMAP2L RPS26P15 PSG5 TIMP2 TRAM2 MAGOH3P RP11-730A19.9 MAMLD1 C14orf132 IRX2-DT SPOCK1 SLC1A5 OR2S1P FBLN5 THBS2 LTBP2 CYP2F2P DKK3 GPNMB TPP1 STS
ULBP2 NID1 CTD-2228K2.2 PCDHGA4 LOX SLC6A9 FAM167A CALD1 OTULINL FHL2 GJA3 TGFBI PCDHGA3 ELSPBP1 CREB3L2 SRPX2 FADS2 HS3ST3A1 FKBP10 EPAS1 PDE7B RP11-1348G14.6 MMP2 GDF1 AC012065.5
BAG2 MTND4P14 TGFB1 CUX1 FOXO3B PXDN L1CAM AFAP1 GBX2 YWHAQP6 ASAP1 GARS1 AXL ZMAT3 ECE1 PCDHGB1 CTB-88F18.3 PRNP DNM1P34 EDA2R PCDHGB5 SSC5D EHD2 PDGFRB IRX2
NID2 PXK DPY19L2P5 PCDHGB2 PCDHGA2 FOXL2NB CD83 WNT5A RP11-339B21.8 CTB-60B18.22 MRC2 SSTR1 SPOCD1 CRTAP SH3PXD2A DUSP7 KLF17P2 SLC16A2 SLC2A10 AC026954.6 CALU EXT1 MKX PRRX1 OLFML2A
LDLR CBS HTR6 TWIST2 PDE4B CRTC3 CNNM1 SCN8A HLA-U AC000078.5 ULBP3 ST6GALNAC4P1 CTIF ARHGAP23 HOXD10 DIRC1 RASL11B CRISPLD2 MFAP4 TFAP2C PCOLCE GLI2 ZSWIM5P1 MBNL2 KCTD7
FADS1 ICAM5 SLC7A11 TSHZ1 RASA3 FNDC3A ACVR1 RP11-589M4.4 VASN AHRR F2R GORASP2 CD274 CGB7 CTC-571O20.1 UBAP2L VAT1L LAMA1 NT5E INSYN2B GNA12 COL5A1 LITAF RIPPLY1 OR1E2
GPR176 MAP1LC3B SCD XPOT MMP14 STC2 HTR1B MARCHF4 RP11-566K19.5 GOLGA7 COX7CP1 F3 ARHGAP24 PDGFD NAV1 BACE1 WNT5B HSPB6 MXRA7 SNAI2 RP5-884C9.3 DRAM1 OR2S2 OR1F2P PFN1P12
ERMP1 LLNLR-271C9.1 CSMD2 CITED2 RPL23AP45 GPR150 BGN IGFBP4 ADAMTS1 LRRC3C AC018696.1 OXTR C6orf89 PDCD1LG2 FAM43A SETD7 GABRA5 ZBTB4 LARP6 PID1 TBC1D20 LRP1 PCDHGA1 NTF4 ATP8B2
GAL3ST2 RHBDD1 PIP5K1C KRT34 CDK2AP1 RP3-399J4.2 CLIP3 UBE2V1 PCDHGA10 ABHD4 STXBP1 TEX261 SPATA31D1 SLC41A1 TSKU LAMP1 RP11-397D21.1 STK32B ADORA1 NXPH4 SPHKAP DSEL PSG4 FGF7 CDH4
KLHL29 MRPL42P6 AC004231.7 RND3 NPM1P40 RP4-614C10.1 EVC NALF1 SHC3 SH3D19 PTGFRN CHAC1 FOXE1 CTD-2319I12.3 DERL1 CTF1 FAM180A PHF21A VGLL3 RP11-989E6.13 SYT11 PLSCR4 PCDHGA9 MTCYBP17 CLMP
LATS2 GS1-259H13.7 TSPAN5 GLT8D2 TMEM185B RP11-195F19.29 CHST2 SAMD14 RP11-212D19.4 MPZL1 ARCN1 TSSK5P FTL SEPTIN11 ITGA11 FILIP1L FABP7P2 AJAP1 MGARP OR52M1 RP11-111F5.2 KCTD10 SCN1B PWWP3B CH17-472G23.1
